Organism: Rattus norvegicus
Source: Enrichr library MoTrPAC 2023
Set type: genes responding to endurance training in rat tissues
Resource: https://motrpac-data.org/

Up-regulated or higher (22):
Ppl, Epb41l3, AABR07065823.2, Ly6d, Dsc1, AABR07051548.2, Scn3a, Zfp260, Gga2, Gnb4, Edem1, Slc25a35, Serpina3a, Il1rl1, Fmo1, Pirb, C7, Trim67, Them5, Tmem45a, Krt32, Sik1

Down-regulated or lower (31):
- AABR07002677.1
- AABR07013111.1
- AABR07027925.2
- AABR07065781.1
- Acsm1 (acyl-CoA synthetase medium-chain family member 1)
- Actc1 (actin, alpha, cardiac muscle 1)
- Amy1 (amylase alpha 1)
- Ccdc107 (coiled-coil domain containing 107)
- Cd209c (CD209c molecule)
- Chrna3 (cholinergic receptor nicotinic alpha 3 subunit)
- Csap1 (common salivary protein 1)
- Ercc6 (ERCC excision repair 6, chromatin remodeling factor)
- Faim (Fas apoptotic inhibitory molecule)
- Hyal4 (hyaluronidase 4)
- Kcnc1 (potassium voltage-gated channel subfamily C member 1)
- Klk5 (kallikrein related-peptidase 5)
- Krt25 (keratin 25)
- LOC100360933 (cDNA sequence BC048679-like)
- Lpo (lactoperoxidase)
- Moxd1 (monooxygenase, DBH-like 1)
- Natd1 (N-acetyltransferase domain containing 1)
- Ogt (O-linked N-acetylglucosamine (GlcNAc) transferase)
- Pidd1 (p53-induced death domain protein 1)
- Pigg (phosphatidylinositol glycan anchor biosynthesis, class G)
- Recql5 (RecQ like helicase 5)
- Smco1 (single-pass membrane protein with coiled-coil domains 1)
- Spmip11 (sperm microtubule inner protein 11)
- Tceal5 (transcription elongation factor A like 5)
- Tmem233 (transmembrane protein 233)
- Ttc39a (tetratricopeptide repeat domain 39A)
- Ucp3 (uncoupling protein 3)

Set: T70-White-Adipose Male 1W
